# essential tremor 4

Organism: Rattus norvegicus
Source: Rat Genome Database disease ontology annotations
Evidence codes: ISO sequence orthology

An essential tremor that has material basis in heterozygous mutation in FUS on chromosome 16p11.2.

Genes annotated directly (1):
- Fus (Fus RNA binding protein): ISO from OMIM; ISO from ClinVar PMID:16199547

Identifier: DOID:0111431
Synonyms: ETM4; hereditary essential tremor 4
Parent terms: is a autosomal dominant disease; is a essential tremor
